microRNA set: negative regulation of canonical Wnt signaling pathway (GO:0090090)
Species: Homo sapiens
Database: miEAA, GO Annotations indirect mature

microRNAs (1409):
hsa-let-7a-3p, hsa-let-7a-5p, hsa-let-7b-3p, hsa-let-7b-5p, hsa-let-7c-3p, hsa-let-7c-5p, hsa-let-7d-5p, hsa-let-7e-5p, hsa-let-7f-1-3p, hsa-let-7f-2-3p, hsa-let-7f-5p, hsa-let-7g-5p, hsa-let-7i-5p, hsa-miR-1-3p, hsa-miR-1-5p, hsa-miR-100-3p, hsa-miR-101-3p, hsa-miR-101-5p, hsa-miR-103a-3p, hsa-miR-103b, hsa-miR-105-5p, hsa-miR-106a-5p, hsa-miR-106b-3p, hsa-miR-106b-5p, hsa-miR-107,
hsa-miR-10a-5p, hsa-miR-10b-5p, hsa-miR-1178-5p, hsa-miR-1180-5p, hsa-miR-1181, hsa-miR-1182, hsa-miR-1184, hsa-miR-1185-1-3p, hsa-miR-1185-2-3p, hsa-miR-1197, hsa-miR-1199-5p, hsa-miR-1200, hsa-miR-1202, hsa-miR-1207-3p, hsa-miR-1207-5p, hsa-miR-122-3p, hsa-miR-122-5p, hsa-miR-1224-3p, hsa-miR-1229-3p, hsa-miR-1229-5p, hsa-miR-1233-5p, hsa-miR-1236-3p, hsa-miR-1236-5p, hsa-miR-1238-3p, hsa-miR-124-3p,
hsa-miR-1244, hsa-miR-1245b-5p, hsa-miR-1246, hsa-miR-1247-3p, hsa-miR-1247-5p, hsa-miR-1248, hsa-miR-1249-5p, hsa-miR-1256, hsa-miR-125a-3p, hsa-miR-125b-1-3p, hsa-miR-125b-2-3p, hsa-miR-125b-5p, hsa-miR-126-3p, hsa-miR-126-5p, hsa-miR-1260b, hsa-miR-1261, hsa-miR-1264, hsa-miR-127-3p, hsa-miR-127-5p, hsa-miR-1270, hsa-miR-1271-3p, hsa-miR-1271-5p, hsa-miR-1273h-3p, hsa-miR-1273h-5p, hsa-miR-1275,
hsa-miR-1276, hsa-miR-1277-5p, hsa-miR-128-3p, hsa-miR-1285-3p, hsa-miR-1286, hsa-miR-1287-3p, hsa-miR-1287-5p, hsa-miR-129-1-3p, hsa-miR-129-5p, hsa-miR-1291, hsa-miR-1292-3p, hsa-miR-1293, hsa-miR-1294, hsa-miR-1295b-3p, hsa-miR-1296-5p, hsa-miR-1297, hsa-miR-1298-5p, hsa-miR-1299, hsa-miR-1301-3p, hsa-miR-1301-5p, hsa-miR-1303, hsa-miR-1304-3p, hsa-miR-1304-5p, hsa-miR-1305, hsa-miR-1306-5p,
hsa-miR-130a-3p, hsa-miR-130b-3p, hsa-miR-130b-5p, hsa-miR-132-3p, hsa-miR-1321, hsa-miR-1323, hsa-miR-1324, hsa-miR-133b, hsa-miR-134-5p, hsa-miR-1343-5p, hsa-miR-135a-3p, hsa-miR-135a-5p, hsa-miR-135b-3p, hsa-miR-135b-5p, hsa-miR-136-5p, hsa-miR-138-1-3p, hsa-miR-138-5p, hsa-miR-140-3p, hsa-miR-140-5p, hsa-miR-141-3p, hsa-miR-141-5p, hsa-miR-142-3p, hsa-miR-143-3p, hsa-miR-144-3p, hsa-miR-145-5p,
hsa-miR-1468-3p, hsa-miR-146a-5p, hsa-miR-146b-3p, hsa-miR-146b-5p, hsa-miR-1470, hsa-miR-147a, hsa-miR-148a-3p, hsa-miR-148a-5p, hsa-miR-148b-3p, hsa-miR-148b-5p, hsa-miR-149-3p, hsa-miR-149-5p, hsa-miR-150-5p, hsa-miR-151a-5p, hsa-miR-152-3p, hsa-miR-153-3p, hsa-miR-1537-5p, hsa-miR-1538, hsa-miR-154-3p, hsa-miR-154-5p, hsa-miR-155-3p, hsa-miR-155-5p, hsa-miR-1587, hsa-miR-15a-3p, hsa-miR-15a-5p,
hsa-miR-15b-5p, hsa-miR-16-5p, hsa-miR-17-5p, hsa-miR-181a-5p, hsa-miR-181b-5p, hsa-miR-181c-5p, hsa-miR-181d-5p, hsa-miR-182-5p, hsa-miR-1827, hsa-miR-183-3p, hsa-miR-183-5p, hsa-miR-185-3p, hsa-miR-185-5p, hsa-miR-186-3p, hsa-miR-186-5p, hsa-miR-187-3p, hsa-miR-188-3p, hsa-miR-188-5p, hsa-miR-18a-3p, hsa-miR-18a-5p, hsa-miR-1908-5p, hsa-miR-1909-3p, hsa-miR-190a-3p, hsa-miR-190a-5p, hsa-miR-190b-5p,
hsa-miR-191-5p, hsa-miR-1910-3p, hsa-miR-1910-5p, hsa-miR-1911-3p, hsa-miR-1913, hsa-miR-1915-3p, hsa-miR-1915-5p, hsa-miR-192-5p, hsa-miR-193a-3p, hsa-miR-193b-3p, hsa-miR-193b-5p, hsa-miR-194-3p, hsa-miR-194-5p, hsa-miR-195-5p, hsa-miR-196a-3p, hsa-miR-196b-5p, hsa-miR-197-3p, hsa-miR-197-5p, hsa-miR-1976, hsa-miR-199a-3p, hsa-miR-199a-5p, hsa-miR-199b-3p, hsa-miR-19a-3p, hsa-miR-19b-3p, hsa-miR-200a-5p,
hsa-miR-200b-3p, hsa-miR-200b-5p, hsa-miR-200c-3p, hsa-miR-202-3p, hsa-miR-203a-3p, hsa-miR-203a-5p, hsa-miR-203b-3p, hsa-miR-204-5p, hsa-miR-205-3p, hsa-miR-205-5p, hsa-miR-2054, hsa-miR-206, hsa-miR-208a-3p, hsa-miR-208a-5p, hsa-miR-208b-3p, hsa-miR-208b-5p, hsa-miR-20a-3p, hsa-miR-20a-5p, hsa-miR-20b-5p, hsa-miR-21-5p, hsa-miR-210-3p, hsa-miR-211-3p, hsa-miR-211-5p, hsa-miR-2110, hsa-miR-2113,
hsa-miR-212-3p, hsa-miR-212-5p, hsa-miR-214-3p, hsa-miR-214-5p, hsa-miR-215-3p, hsa-miR-215-5p, hsa-miR-216a-3p, hsa-miR-216b-3p, hsa-miR-216b-5p, hsa-miR-217-5p, hsa-miR-218-5p, hsa-miR-219a-1-3p, hsa-miR-219a-2-3p, hsa-miR-219b-3p, hsa-miR-219b-5p, hsa-miR-221-3p, hsa-miR-221-5p, hsa-miR-222-3p, hsa-miR-223-3p, hsa-miR-223-5p, hsa-miR-224-5p, hsa-miR-2276-5p, hsa-miR-2278, hsa-miR-2355-5p, hsa-miR-23a-3p,
hsa-miR-23b-3p, hsa-miR-24-3p, hsa-miR-2467-3p, hsa-miR-25-3p, hsa-miR-2681-3p, hsa-miR-2682-3p, hsa-miR-26a-1-3p, hsa-miR-26a-2-3p, hsa-miR-26a-5p, hsa-miR-26b-5p, hsa-miR-27a-3p, hsa-miR-27a-5p, hsa-miR-27b-3p, hsa-miR-28-3p, hsa-miR-28-5p, hsa-miR-296-3p, hsa-miR-297, hsa-miR-29a-3p, hsa-miR-29a-5p, hsa-miR-29b-3p, hsa-miR-29c-3p, hsa-miR-300, hsa-miR-301a-3p, hsa-miR-301b-3p, hsa-miR-302a-3p,
hsa-miR-302b-3p, hsa-miR-302c-3p, hsa-miR-302d-3p, hsa-miR-302e, hsa-miR-3064-5p, hsa-miR-3065-3p, hsa-miR-3074-3p, hsa-miR-30a-3p, hsa-miR-30a-5p, hsa-miR-30b-3p, hsa-miR-30b-5p, hsa-miR-30c-1-3p, hsa-miR-30c-2-3p, hsa-miR-30c-5p, hsa-miR-30d-3p, hsa-miR-30d-5p, hsa-miR-30e-3p, hsa-miR-30e-5p, hsa-miR-31-5p, hsa-miR-3115, hsa-miR-3116, hsa-miR-3117-3p, hsa-miR-3117-5p, hsa-miR-3118, hsa-miR-3120-3p,
hsa-miR-3121-3p, hsa-miR-3121-5p, hsa-miR-3122, hsa-miR-3123, hsa-miR-3124-3p, hsa-miR-3125, hsa-miR-3126-5p, hsa-miR-3127-3p, hsa-miR-3129-3p, hsa-miR-3129-5p, hsa-miR-3130-3p, hsa-miR-3132, hsa-miR-3134, hsa-miR-3135b, hsa-miR-3136-3p, hsa-miR-3136-5p, hsa-miR-3138, hsa-miR-3139, hsa-miR-3140-3p, hsa-miR-3140-5p, hsa-miR-3141, hsa-miR-3142, hsa-miR-3144-5p, hsa-miR-3148, hsa-miR-3149,
hsa-miR-3150a-3p, hsa-miR-3150a-5p, hsa-miR-3150b-3p, hsa-miR-3150b-5p, hsa-miR-3151-5p, hsa-miR-3153, hsa-miR-3154, hsa-miR-3156-3p, hsa-miR-3157-3p, hsa-miR-3157-5p, hsa-miR-3159, hsa-miR-3160-5p, hsa-miR-3161, hsa-miR-3162-5p, hsa-miR-3163, hsa-miR-3164, hsa-miR-3165, hsa-miR-3166, hsa-miR-3169, hsa-miR-3173-5p, hsa-miR-3175, hsa-miR-3176, hsa-miR-3177-5p, hsa-miR-3179, hsa-miR-3180-5p,
hsa-miR-3182, hsa-miR-3183, hsa-miR-3185, hsa-miR-3187-3p, hsa-miR-3187-5p, hsa-miR-3188, hsa-miR-3190-3p, hsa-miR-3190-5p, hsa-miR-3191-3p, hsa-miR-3192-5p, hsa-miR-3194-3p, hsa-miR-3194-5p, hsa-miR-3199, hsa-miR-32-3p, hsa-miR-32-5p, hsa-miR-3201, hsa-miR-320a-3p, hsa-miR-320b, hsa-miR-320c, hsa-miR-320d, hsa-miR-323a-5p, hsa-miR-323b-3p, hsa-miR-324-3p, hsa-miR-324-5p, hsa-miR-326,
hsa-miR-328-3p, hsa-miR-329-3p, hsa-miR-330-3p, hsa-miR-330-5p, hsa-miR-331-3p, hsa-miR-335-3p, hsa-miR-335-5p, hsa-miR-338-3p, hsa-miR-338-5p, hsa-miR-339-5p, hsa-miR-33a-3p, hsa-miR-33a-5p, hsa-miR-33b-5p, hsa-miR-340-5p, hsa-miR-342-5p, hsa-miR-346, hsa-miR-34a-3p, hsa-miR-34a-5p, hsa-miR-34b-3p, hsa-miR-34b-5p, hsa-miR-34c-3p, hsa-miR-34c-5p, hsa-miR-3529-3p, hsa-miR-3529-5p, hsa-miR-3605-3p,
hsa-miR-3606-3p, hsa-miR-3609, hsa-miR-361-3p, hsa-miR-361-5p, hsa-miR-3611, hsa-miR-3612, hsa-miR-3613-3p, hsa-miR-3614-3p, hsa-miR-3614-5p, hsa-miR-3616-5p, hsa-miR-3617-5p, hsa-miR-3619-5p, hsa-miR-362-3p, hsa-miR-362-5p, hsa-miR-3620-5p, hsa-miR-3622b-5p, hsa-miR-363-3p, hsa-miR-363-5p, hsa-miR-3648, hsa-miR-3652, hsa-miR-3659, hsa-miR-365a-3p, hsa-miR-365a-5p, hsa-miR-365b-3p, hsa-miR-365b-5p,
hsa-miR-3661, hsa-miR-3663-5p, hsa-miR-3664-3p, hsa-miR-3664-5p, hsa-miR-3665, hsa-miR-3666, hsa-miR-3667-3p, hsa-miR-3667-5p, hsa-miR-3668, hsa-miR-367-3p, hsa-miR-3672, hsa-miR-3674, hsa-miR-3675-3p, hsa-miR-3675-5p, hsa-miR-3679-3p, hsa-miR-3680-3p, hsa-miR-3680-5p, hsa-miR-3681-3p, hsa-miR-3681-5p, hsa-miR-3685, hsa-miR-3688-3p, hsa-miR-3689a-3p, hsa-miR-3689a-5p, hsa-miR-3689b-3p, hsa-miR-3689b-5p,
hsa-miR-3689c, hsa-miR-3689d, hsa-miR-3689e, hsa-miR-3689f, hsa-miR-369-3p, hsa-miR-3691-3p, hsa-miR-3692-5p, hsa-miR-3714, hsa-miR-371a-3p, hsa-miR-371a-5p, hsa-miR-371b-5p, hsa-miR-372-3p, hsa-miR-373-3p, hsa-miR-373-5p, hsa-miR-374a-3p, hsa-miR-374a-5p, hsa-miR-374b-5p, hsa-miR-374c-5p, hsa-miR-375-3p, hsa-miR-376a-3p, hsa-miR-376a-5p, hsa-miR-376b-3p, hsa-miR-376c-3p, hsa-miR-377-3p, hsa-miR-377-5p,
hsa-miR-378a-3p, hsa-miR-378a-5p, hsa-miR-379-3p, hsa-miR-379-5p, hsa-miR-381-3p, hsa-miR-382-3p, hsa-miR-383-3p, hsa-miR-384, hsa-miR-3907, hsa-miR-3910, hsa-miR-3911, hsa-miR-3912-3p, hsa-miR-3912-5p, hsa-miR-3913-5p, hsa-miR-3915, hsa-miR-3916, hsa-miR-3919, hsa-miR-3921, hsa-miR-3922-3p, hsa-miR-3922-5p, hsa-miR-3924, hsa-miR-3925-5p, hsa-miR-3926, hsa-miR-3927-3p, hsa-miR-3928-3p,
hsa-miR-3929, hsa-miR-3934-3p, hsa-miR-3934-5p, hsa-miR-3938, hsa-miR-3941, hsa-miR-3942-3p, hsa-miR-3943, hsa-miR-3944-5p, hsa-miR-3945, hsa-miR-3972, hsa-miR-3973, hsa-miR-3974, hsa-miR-3976, hsa-miR-3978, hsa-miR-409-3p, hsa-miR-409-5p, hsa-miR-410-3p, hsa-miR-411-3p, hsa-miR-411-5p, hsa-miR-421, hsa-miR-423-3p, hsa-miR-423-5p, hsa-miR-424-5p, hsa-miR-425-5p, hsa-miR-4252,
hsa-miR-4253, hsa-miR-4257, hsa-miR-4259, hsa-miR-4260, hsa-miR-4262, hsa-miR-4263, hsa-miR-4265, hsa-miR-4270, hsa-miR-4271, hsa-miR-4272, hsa-miR-4276, hsa-miR-4277, hsa-miR-4278, hsa-miR-4279, hsa-miR-4282, hsa-miR-4283, hsa-miR-4284, hsa-miR-4287, hsa-miR-429, hsa-miR-4290, hsa-miR-4291, hsa-miR-4292, hsa-miR-4293, hsa-miR-4295, hsa-miR-4296,
hsa-miR-4297, hsa-miR-4300, hsa-miR-4301, hsa-miR-4302, hsa-miR-4306, hsa-miR-4307, hsa-miR-431-5p, hsa-miR-4311, hsa-miR-4316, hsa-miR-4322, hsa-miR-4325, hsa-miR-4328, hsa-miR-4418, hsa-miR-4421, hsa-miR-4422, hsa-miR-4424, hsa-miR-4425, hsa-miR-4427, hsa-miR-4428, hsa-miR-4429, hsa-miR-4430, hsa-miR-4433a-3p, hsa-miR-4435, hsa-miR-4436a, hsa-miR-4436b-3p,
hsa-miR-4437, hsa-miR-4438, hsa-miR-4439, hsa-miR-4441, hsa-miR-4443, hsa-miR-4445-3p, hsa-miR-4446-3p, hsa-miR-4447, hsa-miR-4450, hsa-miR-4451, hsa-miR-4452, hsa-miR-4456, hsa-miR-4457, hsa-miR-4458, hsa-miR-4463, hsa-miR-4465, hsa-miR-4468, hsa-miR-4469, hsa-miR-4472, hsa-miR-4476, hsa-miR-4477a, hsa-miR-4478, hsa-miR-4480, hsa-miR-4482-3p, hsa-miR-4483,
hsa-miR-4484, hsa-miR-4489, hsa-miR-4492, hsa-miR-4493, hsa-miR-4494, hsa-miR-4496, hsa-miR-4498, hsa-miR-449a, hsa-miR-449b-3p, hsa-miR-449b-5p, hsa-miR-4500, hsa-miR-4505, hsa-miR-4506, hsa-miR-450a-1-3p, hsa-miR-450a-2-3p, hsa-miR-450b-3p, hsa-miR-450b-5p, hsa-miR-4510, hsa-miR-4511, hsa-miR-4513, hsa-miR-4514, hsa-miR-4517, hsa-miR-4519, hsa-miR-451a, hsa-miR-4524a-3p,
hsa-miR-4524a-5p, hsa-miR-4524b-5p, hsa-miR-4525, hsa-miR-4528, hsa-miR-4529-5p, hsa-miR-4530, hsa-miR-4533, hsa-miR-4534, hsa-miR-4535, hsa-miR-4536-5p, hsa-miR-4537, hsa-miR-454-3p, hsa-miR-454-5p, hsa-miR-455-3p, hsa-miR-4632-3p, hsa-miR-4632-5p, hsa-miR-4635, hsa-miR-4637, hsa-miR-4639-3p, hsa-miR-4640-5p, hsa-miR-4643, hsa-miR-4644, hsa-miR-4645-3p, hsa-miR-4645-5p, hsa-miR-4648,
hsa-miR-4649-3p, hsa-miR-4650-3p, hsa-miR-4651, hsa-miR-4652-5p, hsa-miR-4653-5p, hsa-miR-4654, hsa-miR-4658, hsa-miR-4659a-3p, hsa-miR-4659b-3p, hsa-miR-4660, hsa-miR-4661-3p, hsa-miR-4662a-5p, hsa-miR-4663, hsa-miR-4664-5p, hsa-miR-4665-5p, hsa-miR-4666a-3p, hsa-miR-4667-3p, hsa-miR-4667-5p, hsa-miR-4668-3p, hsa-miR-4668-5p, hsa-miR-4671-3p, hsa-miR-4673, hsa-miR-4674, hsa-miR-4676-5p, hsa-miR-4677-3p,
hsa-miR-4679, hsa-miR-4680-3p, hsa-miR-4682, hsa-miR-4683, hsa-miR-4684-5p, hsa-miR-4685-3p, hsa-miR-4687-5p, hsa-miR-4689, hsa-miR-4690-5p, hsa-miR-4691-3p, hsa-miR-4691-5p, hsa-miR-4692, hsa-miR-4693-3p, hsa-miR-4697-3p, hsa-miR-4698, hsa-miR-4700-5p, hsa-miR-4701-5p, hsa-miR-4703-3p, hsa-miR-4704-3p, hsa-miR-4707-3p, hsa-miR-4708-5p, hsa-miR-4709-3p, hsa-miR-4709-5p, hsa-miR-4712-3p, hsa-miR-4712-5p,
hsa-miR-4713-3p, hsa-miR-4714-3p, hsa-miR-4714-5p, hsa-miR-4715-3p, hsa-miR-4716-3p, hsa-miR-4716-5p, hsa-miR-4717-5p, hsa-miR-4718, hsa-miR-4720-3p, hsa-miR-4721, hsa-miR-4722-3p, hsa-miR-4722-5p, hsa-miR-4723-3p, hsa-miR-4723-5p, hsa-miR-4724-5p, hsa-miR-4725-3p, hsa-miR-4726-3p, hsa-miR-4726-5p, hsa-miR-4728-5p, hsa-miR-4731-5p, hsa-miR-4732-3p, hsa-miR-4735-5p, hsa-miR-4736, hsa-miR-4739, hsa-miR-4740-3p,
hsa-miR-4742-5p, hsa-miR-4745-3p, hsa-miR-4746-3p, hsa-miR-4747-3p, hsa-miR-4747-5p, hsa-miR-4749-3p, hsa-miR-4751, hsa-miR-4753-3p, hsa-miR-4753-5p, hsa-miR-4755-3p, hsa-miR-4755-5p, hsa-miR-4756-5p, hsa-miR-4757-5p, hsa-miR-4758-3p, hsa-miR-4759, hsa-miR-4760-5p, hsa-miR-4761-3p, hsa-miR-4761-5p, hsa-miR-4762-3p, hsa-miR-4763-3p, hsa-miR-4764-5p, hsa-miR-4767, hsa-miR-4768-3p, hsa-miR-4768-5p, hsa-miR-4769-5p,
hsa-miR-4771, hsa-miR-4772-5p, hsa-miR-4773, hsa-miR-4775, hsa-miR-4776-3p, hsa-miR-4776-5p, hsa-miR-4778-3p, hsa-miR-4778-5p, hsa-miR-4779, hsa-miR-4780, hsa-miR-4781-3p, hsa-miR-4782-5p, hsa-miR-4784, hsa-miR-4786-3p, hsa-miR-4786-5p, hsa-miR-4787-3p, hsa-miR-4789-5p, hsa-miR-4790-3p, hsa-miR-4791, hsa-miR-4793-3p, hsa-miR-4793-5p, hsa-miR-4794, hsa-miR-4796-3p, hsa-miR-4797-5p, hsa-miR-4799-5p,
hsa-miR-4804-3p, hsa-miR-483-3p, hsa-miR-483-5p, hsa-miR-484, hsa-miR-485-3p, hsa-miR-487a-5p, hsa-miR-487b-3p, hsa-miR-487b-5p, hsa-miR-488-3p, hsa-miR-488-5p, hsa-miR-489-3p, hsa-miR-491-3p, hsa-miR-491-5p, hsa-miR-493-3p, hsa-miR-494-3p, hsa-miR-495-3p, hsa-miR-497-3p, hsa-miR-497-5p, hsa-miR-498-5p, hsa-miR-4999-5p, hsa-miR-499a-3p, hsa-miR-499a-5p, hsa-miR-499b-3p, hsa-miR-499b-5p, hsa-miR-5000-3p,
hsa-miR-5001-3p, hsa-miR-5001-5p, hsa-miR-5004-3p, hsa-miR-5006-3p, hsa-miR-5007-3p, hsa-miR-5007-5p, hsa-miR-5008-5p, hsa-miR-500a-5p, hsa-miR-500b-3p, hsa-miR-501-5p, hsa-miR-5010-3p, hsa-miR-5010-5p, hsa-miR-5011-5p, hsa-miR-502-5p, hsa-miR-503-5p, hsa-miR-504-5p, hsa-miR-5047, hsa-miR-505-3p, hsa-miR-505-5p, hsa-miR-506-3p, hsa-miR-506-5p, hsa-miR-508-5p, hsa-miR-5088-3p, hsa-miR-5089-5p, hsa-miR-509-3-5p,
hsa-miR-509-5p, hsa-miR-5092, hsa-miR-5093, hsa-miR-5094, hsa-miR-510-3p, hsa-miR-511-3p, hsa-miR-512-3p, hsa-miR-513a-3p, hsa-miR-513a-5p, hsa-miR-513b-3p, hsa-miR-513b-5p, hsa-miR-513c-3p, hsa-miR-514a-3p, hsa-miR-514b-3p, hsa-miR-515-5p, hsa-miR-516a-3p, hsa-miR-516a-5p, hsa-miR-516b-5p, hsa-miR-5186, hsa-miR-5187-3p, hsa-miR-5189-5p, hsa-miR-518a-3p, hsa-miR-518a-5p, hsa-miR-518b, hsa-miR-518c-3p,
hsa-miR-518d-3p, hsa-miR-518f-3p, hsa-miR-5190, hsa-miR-5193, hsa-miR-5195-3p, hsa-miR-5196-3p, hsa-miR-5196-5p, hsa-miR-5197-3p, hsa-miR-5197-5p, hsa-miR-519a-3p, hsa-miR-519b-3p, hsa-miR-519c-3p, hsa-miR-519d-3p, hsa-miR-519d-5p, hsa-miR-519e-5p, hsa-miR-520a-3p, hsa-miR-520a-5p, hsa-miR-520b-3p, hsa-miR-520c-3p, hsa-miR-520d-3p, hsa-miR-520e-3p, hsa-miR-520f-5p, hsa-miR-520g-3p, hsa-miR-520h, hsa-miR-522-3p,
hsa-miR-524-5p, hsa-miR-526b-3p, hsa-miR-526b-5p, hsa-miR-527, hsa-miR-532-3p, hsa-miR-532-5p, hsa-miR-539-3p, hsa-miR-539-5p, hsa-miR-541-3p, hsa-miR-541-5p, hsa-miR-542-3p, hsa-miR-544a, hsa-miR-545-3p, hsa-miR-545-5p, hsa-miR-548a-3p, hsa-miR-548a-5p, hsa-miR-548aa, hsa-miR-548ab, hsa-miR-548ac, hsa-miR-548ad-5p, hsa-miR-548ae-3p, hsa-miR-548ae-5p, hsa-miR-548ag, hsa-miR-548ah-3p, hsa-miR-548ah-5p,
hsa-miR-548ai, hsa-miR-548aj-3p, hsa-miR-548aj-5p, hsa-miR-548ak, hsa-miR-548al, hsa-miR-548am-3p, hsa-miR-548am-5p, hsa-miR-548an, hsa-miR-548ao-5p, hsa-miR-548ap-3p, hsa-miR-548ap-5p, hsa-miR-548aq-3p, hsa-miR-548aq-5p, hsa-miR-548ar-3p, hsa-miR-548ar-5p, hsa-miR-548as-5p, hsa-miR-548au-5p, hsa-miR-548aw, hsa-miR-548ax, hsa-miR-548ay-5p, hsa-miR-548az-3p, hsa-miR-548az-5p, hsa-miR-548b-3p, hsa-miR-548b-5p, hsa-miR-548ba,
hsa-miR-548bb-3p, hsa-miR-548bb-5p, hsa-miR-548c-3p, hsa-miR-548c-5p, hsa-miR-548d-3p, hsa-miR-548d-5p, hsa-miR-548e-3p, hsa-miR-548e-5p, hsa-miR-548f-3p, hsa-miR-548f-5p, hsa-miR-548g-5p, hsa-miR-548h-3p, hsa-miR-548h-5p, hsa-miR-548i, hsa-miR-548j-3p, hsa-miR-548j-5p, hsa-miR-548m, hsa-miR-548n, hsa-miR-548o-3p, hsa-miR-548o-5p, hsa-miR-548p, hsa-miR-548s, hsa-miR-548t-3p, hsa-miR-548t-5p, hsa-miR-548w,
hsa-miR-548x-3p, hsa-miR-548x-5p, hsa-miR-548y, hsa-miR-548z, hsa-miR-550a-3-5p, hsa-miR-550a-5p, hsa-miR-550b-2-5p, hsa-miR-551b-5p, hsa-miR-555, hsa-miR-556-5p, hsa-miR-5571-3p, hsa-miR-5572, hsa-miR-5580-3p, hsa-miR-5580-5p, hsa-miR-5581-3p, hsa-miR-5581-5p, hsa-miR-5582-3p, hsa-miR-5582-5p, hsa-miR-5583-5p, hsa-miR-5584-5p, hsa-miR-5585-3p, hsa-miR-5585-5p, hsa-miR-5586-3p, hsa-miR-5586-5p, hsa-miR-5587-3p,
hsa-miR-5589-5p, hsa-miR-559, hsa-miR-5591-5p, hsa-miR-562, hsa-miR-567, hsa-miR-5680, hsa-miR-5681a, hsa-miR-5682, hsa-miR-5683, hsa-miR-5687, hsa-miR-5688, hsa-miR-5690, hsa-miR-5691, hsa-miR-5692a, hsa-miR-5692b, hsa-miR-5692c, hsa-miR-5693, hsa-miR-5695, hsa-miR-5697, hsa-miR-5698, hsa-miR-5699-3p, hsa-miR-570-5p, hsa-miR-5701, hsa-miR-5702, hsa-miR-5704,
hsa-miR-5706, hsa-miR-573, hsa-miR-574-5p, hsa-miR-575, hsa-miR-576-5p, hsa-miR-578, hsa-miR-5787, hsa-miR-581, hsa-miR-582-3p, hsa-miR-583, hsa-miR-584-3p, hsa-miR-587, hsa-miR-588, hsa-miR-589-3p, hsa-miR-590-3p, hsa-miR-592, hsa-miR-595, hsa-miR-599, hsa-miR-600, hsa-miR-602, hsa-miR-603, hsa-miR-604, hsa-miR-605-3p, hsa-miR-605-5p, hsa-miR-606,
hsa-miR-607, hsa-miR-6071, hsa-miR-6077, hsa-miR-6079, hsa-miR-608, hsa-miR-6081, hsa-miR-6083, hsa-miR-6085, hsa-miR-6086, hsa-miR-6089, hsa-miR-6090, hsa-miR-612, hsa-miR-6124, hsa-miR-6126, hsa-miR-6127, hsa-miR-6128, hsa-miR-6129, hsa-miR-6130, hsa-miR-6131, hsa-miR-6132, hsa-miR-6133, hsa-miR-6134, hsa-miR-615-3p, hsa-miR-616-5p, hsa-miR-6165,
hsa-miR-619-5p, hsa-miR-620, hsa-miR-623, hsa-miR-624-3p, hsa-miR-625-3p, hsa-miR-625-5p, hsa-miR-627-3p, hsa-miR-630, hsa-miR-631, hsa-miR-633, hsa-miR-635, hsa-miR-636, hsa-miR-637, hsa-miR-638, hsa-miR-641, hsa-miR-642a-3p, hsa-miR-642a-5p, hsa-miR-642b-3p, hsa-miR-644a, hsa-miR-646, hsa-miR-647, hsa-miR-648, hsa-miR-6499-3p, hsa-miR-650, hsa-miR-6500-3p,
hsa-miR-6501-3p, hsa-miR-6502-3p, hsa-miR-6502-5p, hsa-miR-6504-3p, hsa-miR-6504-5p, hsa-miR-6506-5p, hsa-miR-6507-5p, hsa-miR-6508-3p, hsa-miR-651-3p, hsa-miR-651-5p, hsa-miR-6510-5p, hsa-miR-6511a-5p, hsa-miR-6511b-5p, hsa-miR-6512-3p, hsa-miR-6513-5p, hsa-miR-6514-3p, hsa-miR-6515-3p, hsa-miR-6516-5p, hsa-miR-652-3p, hsa-miR-653-5p, hsa-miR-654-5p, hsa-miR-655-3p, hsa-miR-656-3p, hsa-miR-657, hsa-miR-659-5p,
hsa-miR-660-3p, hsa-miR-661, hsa-miR-663a, hsa-miR-664a-5p, hsa-miR-664b-5p, hsa-miR-665, hsa-miR-670-3p, hsa-miR-671-5p, hsa-miR-6716-5p, hsa-miR-6720-5p, hsa-miR-6722-3p, hsa-miR-6724-5p, hsa-miR-6726-5p, hsa-miR-6727-3p, hsa-miR-6728-3p, hsa-miR-6728-5p, hsa-miR-6730-5p, hsa-miR-6731-3p, hsa-miR-6731-5p, hsa-miR-6732-3p, hsa-miR-6732-5p, hsa-miR-6733-5p, hsa-miR-6734-3p, hsa-miR-6735-5p, hsa-miR-6736-3p,
hsa-miR-6737-5p, hsa-miR-6738-3p, hsa-miR-6739-5p, hsa-miR-6740-3p, hsa-miR-6740-5p, hsa-miR-6741-3p, hsa-miR-6742-5p, hsa-miR-6744-3p, hsa-miR-6745, hsa-miR-6746-3p, hsa-miR-6746-5p, hsa-miR-6747-3p, hsa-miR-6747-5p, hsa-miR-6748-5p, hsa-miR-6749-3p, hsa-miR-6751-3p, hsa-miR-6752-3p, hsa-miR-6752-5p, hsa-miR-6753-5p, hsa-miR-6754-5p, hsa-miR-6756-3p, hsa-miR-6756-5p, hsa-miR-6757-3p, hsa-miR-6757-5p, hsa-miR-6758-5p,
hsa-miR-6759-5p, hsa-miR-6760-5p, hsa-miR-6761-5p, hsa-miR-6762-3p, hsa-miR-6762-5p, hsa-miR-6763-5p, hsa-miR-6764-5p, hsa-miR-6765-3p, hsa-miR-6765-5p, hsa-miR-6766-5p, hsa-miR-6768-3p, hsa-miR-6769a-5p, hsa-miR-6769b-3p, hsa-miR-6769b-5p, hsa-miR-6771-3p, hsa-miR-6771-5p, hsa-miR-6773-3p, hsa-miR-6773-5p, hsa-miR-6774-5p, hsa-miR-6775-3p, hsa-miR-6777-5p, hsa-miR-6778-3p, hsa-miR-6778-5p, hsa-miR-6779-5p, hsa-miR-6780a-3p,
hsa-miR-6780a-5p, hsa-miR-6780b-3p, hsa-miR-6780b-5p, hsa-miR-6781-3p, hsa-miR-6782-5p, hsa-miR-6783-5p, hsa-miR-6785-3p, hsa-miR-6785-5p, hsa-miR-6787-3p, hsa-miR-6787-5p, hsa-miR-6788-5p, hsa-miR-6789-3p, hsa-miR-6789-5p, hsa-miR-6790-5p, hsa-miR-6791-3p, hsa-miR-6791-5p, hsa-miR-6792-3p, hsa-miR-6793-3p, hsa-miR-6793-5p, hsa-miR-6794-3p, hsa-miR-6794-5p, hsa-miR-6795-3p, hsa-miR-6795-5p, hsa-miR-6796-5p, hsa-miR-6797-5p,
hsa-miR-6798-5p, hsa-miR-6799-3p, hsa-miR-6799-5p, hsa-miR-6801-3p, hsa-miR-6801-5p, hsa-miR-6805-3p, hsa-miR-6806-5p, hsa-miR-6807-3p, hsa-miR-6807-5p, hsa-miR-6808-3p, hsa-miR-6808-5p, hsa-miR-6809-3p, hsa-miR-6809-5p, hsa-miR-6810-3p, hsa-miR-6810-5p, hsa-miR-6811-3p, hsa-miR-6811-5p, hsa-miR-6812-5p, hsa-miR-6813-5p, hsa-miR-6815-5p, hsa-miR-6817-3p, hsa-miR-6818-5p, hsa-miR-6819-3p, hsa-miR-6819-5p, hsa-miR-6820-3p,
hsa-miR-6820-5p, hsa-miR-6824-5p, hsa-miR-6825-5p, hsa-miR-6826-3p, hsa-miR-6826-5p, hsa-miR-6827-5p, hsa-miR-6828-5p, hsa-miR-6829-3p, hsa-miR-6829-5p, hsa-miR-6830-3p, hsa-miR-6830-5p, hsa-miR-6831-3p, hsa-miR-6831-5p, hsa-miR-6832-3p, hsa-miR-6832-5p, hsa-miR-6833-3p, hsa-miR-6834-3p, hsa-miR-6835-3p, hsa-miR-6836-3p, hsa-miR-6836-5p, hsa-miR-6838-5p, hsa-miR-6840-3p, hsa-miR-6841-3p, hsa-miR-6842-5p, hsa-miR-6843-3p,
hsa-miR-6845-3p, hsa-miR-6845-5p, hsa-miR-6847-3p, hsa-miR-6847-5p, hsa-miR-6848-3p, hsa-miR-6849-3p, hsa-miR-6849-5p, hsa-miR-6851-5p, hsa-miR-6852-5p, hsa-miR-6854-5p, hsa-miR-6855-3p, hsa-miR-6856-3p, hsa-miR-6856-5p, hsa-miR-6857-3p, hsa-miR-6857-5p, hsa-miR-6858-3p, hsa-miR-6858-5p, hsa-miR-6859-5p, hsa-miR-6860, hsa-miR-6862-5p, hsa-miR-6864-3p, hsa-miR-6864-5p, hsa-miR-6865-5p, hsa-miR-6866-3p, hsa-miR-6867-3p,
hsa-miR-6867-5p, hsa-miR-6869-3p, hsa-miR-6869-5p, hsa-miR-6870-5p, hsa-miR-6871-3p, hsa-miR-6872-3p, hsa-miR-6873-3p, hsa-miR-6873-5p, hsa-miR-6874-3p, hsa-miR-6875-3p, hsa-miR-6875-5p, hsa-miR-6876-5p, hsa-miR-6877-3p, hsa-miR-6878-3p, hsa-miR-6878-5p, hsa-miR-6879-5p, hsa-miR-6881-3p, hsa-miR-6881-5p, hsa-miR-6882-3p, hsa-miR-6883-3p, hsa-miR-6883-5p, hsa-miR-6884-3p, hsa-miR-6887-3p, hsa-miR-6887-5p, hsa-miR-6888-5p,
hsa-miR-6889-3p, hsa-miR-6889-5p, hsa-miR-6890-3p, hsa-miR-6890-5p, hsa-miR-6892-3p, hsa-miR-6893-5p, hsa-miR-7-1-3p, hsa-miR-7-2-3p, hsa-miR-7-5p, hsa-miR-708-5p, hsa-miR-7106-5p, hsa-miR-7109-3p, hsa-miR-711, hsa-miR-7110-3p, hsa-miR-7110-5p, hsa-miR-7111-3p, hsa-miR-7111-5p, hsa-miR-7113-3p, hsa-miR-7114-3p, hsa-miR-7150, hsa-miR-7151-3p, hsa-miR-7152-3p, hsa-miR-7153-5p, hsa-miR-7154-3p, hsa-miR-7154-5p,
hsa-miR-7155-3p, hsa-miR-7155-5p, hsa-miR-7156-3p, hsa-miR-7159-3p, hsa-miR-7159-5p, hsa-miR-7160-5p, hsa-miR-7161-3p, hsa-miR-744-5p, hsa-miR-7515, hsa-miR-758-3p, hsa-miR-759, hsa-miR-761, hsa-miR-762, hsa-miR-764, hsa-miR-765, hsa-miR-766-3p, hsa-miR-766-5p, hsa-miR-767-5p, hsa-miR-769-3p, hsa-miR-769-5p, hsa-miR-770-5p, hsa-miR-7703, hsa-miR-7843-3p, hsa-miR-7843-5p, hsa-miR-7844-5p,
hsa-miR-7845-5p, hsa-miR-7847-3p, hsa-miR-7849-3p, hsa-miR-7854-3p, hsa-miR-7975, hsa-miR-7976, hsa-miR-7977, hsa-miR-802, hsa-miR-8052, hsa-miR-8056, hsa-miR-8060, hsa-miR-8061, hsa-miR-8062, hsa-miR-8063, hsa-miR-8064, hsa-miR-8065, hsa-miR-8068, hsa-miR-8073, hsa-miR-8076, hsa-miR-8078, hsa-miR-8081, hsa-miR-8082, hsa-miR-8083, hsa-miR-8085, hsa-miR-8089,
hsa-miR-8485, hsa-miR-873-5p, hsa-miR-874-3p, hsa-miR-875-3p, hsa-miR-876-3p, hsa-miR-877-3p, hsa-miR-877-5p, hsa-miR-885-3p, hsa-miR-887-5p, hsa-miR-890, hsa-miR-891b, hsa-miR-892b, hsa-miR-892c-5p, hsa-miR-9-3p, hsa-miR-9-5p, hsa-miR-920, hsa-miR-922, hsa-miR-92a-2-5p, hsa-miR-92a-3p, hsa-miR-92b-3p, hsa-miR-92b-5p, hsa-miR-93-3p, hsa-miR-93-5p, hsa-miR-935, hsa-miR-939-3p,
hsa-miR-939-5p, hsa-miR-940, hsa-miR-942-3p, hsa-miR-942-5p, hsa-miR-9500, hsa-miR-96-5p, hsa-miR-98-3p, hsa-miR-98-5p, hsa-miR-99b-3p
